Organism: Danio rerio
Source: ZFIN single-gene phenotypes, by affected structure or process
Aspect: biological process

Genes whose perturbation gives this phenotype (1):
- basp1 (brain abundant, membrane attached signal protein 1): (disrupted) basp1<zf3438/zf3438>; zn10Tg ZDB-PUB-210428-19

Further genes annotated to more specific terms (1):
utp15

Phenotype: regulation of angiogenesis
Any process that modulates the frequency, rate or extent of angiogenesis.
Identifier: GO:0045765
Parent terms: is a regulation of anatomical structure morphogenesis; is a regulation of vasculature development
Regulates: regulates angiogenesis
Child terms with annotated genes: negative regulation of angiogenesis (1)
